Organism: Gallus gallus
Source: miEAA, miRBase Seed family mature

microRNAs (1):
- gga-miR-6697-5p

microRNA set: CCAAGAA
